# PMC3672751-bcr3403-S17.XLS-Fold Change For HER2 status-Gene Symbol ERBB2

Organism: Homo sapiens
Source: Enrichr library Rummagene kinases
Set type: gene sets mined from supplementary tables of open-access papers
Resource: https://rummagene.com/

Genes (24):
- BRCA2 (BRCA2 DNA repair associated)
- NR2F2 (nuclear receptor subfamily 2 group F member 2)
- BCL11A (BCL11 transcription factor A)
- PTDSS1 (phosphatidylserine synthase 1)
- TUBA4A (tubulin alpha 4a)
- CAMKK2 (calcium/calmodulin dependent protein kinase kinase 2)
- B3GNT5 (UDP-GlcNAc:betaGal beta-1,3-N-acetylglucosaminyltransferase 5)
- B4GALT1 (beta-1,4-galactosyltransferase 1)
- PIK3C3 (phosphatidylinositol 3-kinase catalytic subunit type 3)
- ADD1 (adducin 1)
- BECN1 (beclin 1)
- HDAC1 (histone deacetylase 1)
- KAT5 (lysine acetyltransferase 5)
- ASPM (assembly factor for spindle microtubules)
- PLK1 (polo like kinase 1)
- RPS27A (ribosomal protein S27a)
- UCHL1 (ubiquitin C-terminal hydrolase L1)
- TPX2 (TPX2 microtubule nucleation factor)
- UBE2I (ubiquitin conjugating enzyme E2 I)
- AURKA (aurora kinase A)
- TUT1 (terminal uridylyl transferase 1, U6 snRNA-specific)
- PIK3R1 (phosphoinositide-3-kinase regulatory subunit 1)
- BRCA1 (BRCA1 DNA repair associated)
- SOX11 (SRY-box transcription factor 11)

Study: PMC3672751
